Structure: Y.a
Species: Caenorhabditis elegans
Database: WormBase anatomy annotations
Description: post-embryonic cell of pedigree Y.a
Identifier: WBbt:0007572
Parent terms: is a post-embryonic cell

Genes expressed here (1):
- egl-5 (Homeobox protein egl-5): WBPaper00003426
